Organism: Homo sapiens
Source: ChEA3 tissue library, colon
Content: genes co-expressed with the factor in samples of this tissue

Co-expressed genes (300):
DPYSL4, CRMP1, INA, MAGED4B, PLPPR3, CCDC184, FZD2, NACAD, SCRT2, SOX3, PHF21B, CACNG7, PCBP4, SCRT1, TUBA1A, VAT1L, CELF3, SEMA5B, FNDC5, HES5, MAP6, FAM181A, NKAIN1, TMSB15A, DCX,
GDF3, NHLH1, SLC32A1, SLITRK1, FGFBP3, RP11-216N14.5, TRAPPC13P1, SLC7A3, MAGEL2, ADGRA1, NSG1, GDAP1L1, NEUROD4, PIANP, MEGF10, GPC2, NSG2, BTBD17, VANGL2, MLLT11, TUBB2B, IGFBPL1, SPSB4, IRX1, STMN4,
RHBDL3, TTYH1, ELAVL3, IGDCC3, IGLON5, PAX7, UNCX, ST8SIA2, PAX3, STMN2, RCOR2, NCAN, CRABP1, MAGED1, DPYSL5, MEIS3, NKAIN4, CAMKV, CNTN2, TAGLN3, FEZ1, SLC6A5, P2RX3, GSX2, FABP7,
SDK2, GNG3, NEUROG1, TMEM196, CNTFR, ROBO3, ZIC4, CRB2, DCC, LRRC4B, TMEM151B, PCDH18, PTF1A, LAMP5, PDZD4, ZIC3, LL0XNC01-240C2.1, HS6ST1, LYPD1, LBX1, GPR50, SLIT1, LRRN1, CHRNA4, SLC17A6,
KIF1A, COL4A6, PTPRZ1, GPR173, ACTL6B, PNMA8A, SYT4, WNT7A, SAMD14, CELSR2, KIF5C, APLP1, MSI1, HS3ST3A1, NEUROG2, ADAMTS7, GAP43, NES, ARNT2, SEPTIN3, PAX6, SYT2, NUDT10, PCDH8, RFX4,
SCUBE1, CRYGC, ARK2C, MRC2, F3, MOXD1, GFRA1, EFNB3, CTNND2, CRYGEP, CRYGFP, APC2, TKTL1, WNT5B, BEX1, CRYGD, SCUBE2, MAP2, C6orf118, TBX2, LCE2A, SYNGR1, PLAT, MEX3A, NCAM1,
LCE2C, P3H2, ITGA8, SALL2, POU3F3, BSN, ZNF536, PAMR1, ECM1, SYT11, DLL3, CCDC140, WNT7B, HOXB1, ADAMTS19, SOX1, NCKAP5, ASTN1, MAGED2, GBX2, PPP1R17, VSTM2L, COLEC10, PLP1, MGAT5B,
BDKRB1, FOXL1, KIF5A, REEP2, GAD2, LCE2B, PLPP4, FBLL1, RTL8C, STOX2, ZIC1, COL1A1, CDH20, GRIA2, PNMA2, PLAU, GLI2, TP53I11, HOXC10, SCN3A, FAM219A, DLG4, H2BW2, ELAVL4, TMEM119,
MAGED4, ARHGAP33, GPR176, BMERB1, CD248, NETO1, ZNF423, CDH4, NHLH2, ATP1A3, CERS1, RGS8, PCSK6, FIMP1, LHFPL6, RND2, PLD3, ADAMTS5, PDCD1LG2, WFDC1, BRSK1, ANOS1, FGD1, SLC14A1, ACKR3,
POU3F2, APBA2, SOX2, SYPL2, IGDCC4, TFAP2A, STMN1P2, ELOVL2, FSTL1, SBK1, GPM6B, DBX2, CLIP3, RIMS3, NUDT11, RGMA, HBBP1, TRPA1, KCNH1, PRAF2, GDI1, LOXL2, KRTAP1-5, EDA2R, COL12A1,
CENPVL1, RP11-141O19.1, EFS, RIPOR3, COL11A1, OLFML1, RTL3, TAFA5, TCF21, TCEAL7, LBH, CACNG4, KRTAP17-1, CHN1, BOC, POU4F1, NREP, GLT8D2, RP11-359E7.3, COL1A2, SLC16A2, DNER, MYT1, SMOC1, MGARP,
FIBIN, RTL8B, RTL5, CCDC160, RAB6B, CORO2B, LOXL3, LRRC15, GLIS2, EFEMP2, PSG5, HIGD1AP11, AC004129.7, FAM20C, LOC102723475, SNRPN, FOXF1, C14orf132, CD44, LRRC55, FAM131B, COL6A1, PDCL2P2, NAP1L3, ANTXR1

Transcription factor: SALL1 (spalt like transcription factor 1)
